Organism: Homo sapiens
Source: Human Protein Atlas

Genes (70):
- CAPZA3 (capping actin protein of muscle Z-line subunit alpha 3)
- CYLC1 (cylicin 1)
- AFG3L2 (AFG3 like matrix AAA peptidase subunit 2)
- CFAP58 (cilia and flagella associated protein 58)
- PSMA6 (proteasome 20S subunit alpha 6)
- CLIC4 (CLIC family member 4)
- CCDC34 (coiled-coil domain containing 34)
- KIF14 (kinesin family member 14)
- AKT1 (AKT serine/threonine kinase 1)
- CDK2 (cyclin dependent kinase 2)
- TEKT3 (tektin 3)
- ACADM (acyl-CoA dehydrogenase medium chain)
- PSMD10 (proteasome 26S subunit, non-ATPase 10)
- SPAG6 (sperm associated antigen 6)
- CBLN1 (cerebellin 1 precursor)
- GZMB (granzyme B)
- PPP3CC (protein phosphatase 3 catalytic subunit gamma)
- TBC1D21 (TBC1 domain family member 21)
- CAMK2B (calcium/calmodulin dependent protein kinase II beta)
- GOPC (golgi associated PDZ and coiled-coil motif containing)
- CYB5R3 (cytochrome b5 reductase 3)
- PPP3CB (protein phosphatase 3 catalytic subunit beta)
- PPP4R1 (protein phosphatase 4 regulatory subunit 1)
- CAMK2G (calcium/calmodulin dependent protein kinase II gamma)
- AK9 (adenylate kinase 9)
- DCTN3 (dynactin subunit 3)
- HSPA2 (heat shock protein family A (Hsp70) member 2)
- CD300LG (CD300 molecule like family member g)
- SUMO2 (small ubiquitin like modifier 2)
- SPMIP3 (sperm microtubule inner protein 3)
- DNAL4 (dynein axonemal light chain 4)
- NDUFS2 (NADH:ubiquinone oxidoreductase core subunit S2)
- CBLN2 (cerebellin 2 precursor)
- PPP3CA (protein phosphatase 3 catalytic subunit alpha)
- NDRG1 (N-myc downstream regulated 1)
- HSPA1A (heat shock protein family A (Hsp70) member 1A)
- DNAH6 (dynein axonemal heavy chain 6)
- LAP3 (leucine aminopeptidase 3)
- HSPA8 (heat shock protein family A (Hsp70) member 8)
- CBY2 (chibby family member 2)
- IZUMO4 (IZUMO family member 4)
- CCIN (calicin)
- CAMK2A (calcium/calmodulin dependent protein kinase II alpha)
- SUMO4 (small ubiquitin like modifier 4)
- EML4 (EMAP like 4)
- GRK4 (G protein-coupled receptor kinase 4)
- CXorf66 (chromosome X open reading frame 66)
- RIBC2 (RIB43A domain with coiled-coils 2)
- PSD3 (pleckstrin and Sec7 domain containing 3)
- DNAI3 (dynein axonemal intermediate chain 3)
- NDUFS4 (NADH:ubiquinone oxidoreductase subunit S4)
- HSPA1L (heat shock protein family A (Hsp70) member 1 like)
- CYLC2 (cylicin 2)
- ENSG00000282218
- HSPA1B (heat shock protein family A (Hsp70) member 1B)
- NHERF1 (NHERF family PDZ scaffold protein 1)
- DNAI2 (dynein axonemal intermediate chain 2)
- CBLN4 (cerebellin 4 precursor)
- ODF2 (outer dense fiber of sperm tails 2)
- CSNK2B (casein kinase 2 beta)
- HSPA4L (heat shock protein family A (Hsp70) member 4 like)
- SSBP1 (single stranded DNA binding protein 1)
- PPP1R3D (protein phosphatase 1 regulatory subunit 3D)
- HSPA6 (heat shock protein family A (Hsp70) member 6)
- SUMO3 (small ubiquitin like modifier 3)
- PTPN23 (protein tyrosine phosphatase non-receptor type 23)
- SPEM1 (spermatid maturation 1)
- DCTN4 (dynactin subunit 4)
- CAMK2D (calcium/calmodulin dependent protein kinase II delta)
- MYO5A (myosin VA)

Gene class: Calyx (subcellular location)
